Organism: Danio rerio
Source: Alliance of Genome Resources disease annotations
Evidence codes: IEA electronic annotation

Associated genes (4):
- abca1a (ATP binding cassette subfamily A member 1a): marker via orthology, IEA based on Abca1 (Rno)
- hmgcra (3-hydroxy-3-methylglutaryl-CoA reductase a): marker via orthology, IEA based on Hmgcr (Rno)
- polg (polymerase (DNA directed), gamma): implicated via orthology, IEA based on POLG (Hsa)
- hmgcrb (3-hydroxy-3-methylglutaryl-CoA reductase b): marker via orthology, IEA based on Hmgcr (Rno)

Disease: premature menopause
An ovarian dysfunction that is the loss of normal ovarian function before age 40.
Identifier: DOID:10787
Synonyms: menopause praecox
Parent terms: is a ovarian dysfunction
